Regulator: Hoxa5 (homeobox A5)
Organism: Mus musculus
Source: RegNetwork

Targets (288):
Xtbd1, Gm10714, Kcnh3, Lce1b, Dyrk2, Nkx2-9, Pcdhgb4, mmu-miR-758-3p, Pet100, Or51b4, 1110006O24Rik, Kcnh4, Rnaseh2a, Olfr426, Klf15, Htr3b, Tbc1d17, Muc5b, 4933417D19Rik, Rpl36, Pim1, Phactr1, Mir1197, Lin28b, mmu-miR-324-5p,
Foxl3, Eif3m, mmu-miR-3074-2-3p, Aoc3, Hoxa5, Gm16845, Jup, Gatd3a, Ucn2, Pierce1, Pmp22, Nkx2-5, Ttc9, Hoxb7, Mir6377, mmu-miR-3059-3p, mmu-miR-323-5p, Gm13544, Dll4, Ptpn21, Smarca2, Rmi1, Drap1, Mir30c-1, Mir6364,
Gpd1, Arhgef17, Pik3r2, Dhps, Sin3a, Notch1, Hlx, Slain2, Pdia3, Glis2, Mnt, Krtap3-3, mmu-miR-3089-5p, Ift25, mmu-miR-1197-5p, Actl7b, Nova2, Cnot4, Gnl3, Rbp3, Ankrd52, Phf21a, Mir497, Trim9, Gm4872,
Dand5, Klhl28, Gsn, Rho, mmu-miR-872-3p, Crnde, Sox2, Pacsin3, Rabgap1l, Ubtf, mmu-miR-3080-3p, Vps52, mmu-miR-299a-3p, Tubb5, Mir1950, Mir5115, Zfx, mmu-miR-32-5p, Sack1h, Rab1b, Prss8, Bcap31, Krtap3-2, Krt72, Wdtc1,
mmu-miR-758-5p, Ptx3, Kcnab3, mmu-miR-1197-3p, Plxna1, Impdh2, Dnah2, mmu-miR-497-5p, mmu-miR-491-5p, Kcnk4, Patl1, mmu-miR-323-3p, Tox, Hspe1, mmu-miR-380-3p, Chtf18, Zfp607b, Pbx1, Vim, Fbn2, 8430423G03Rik, Mir195a, Lhx2, Dgkz, 5730420D15Rik,
Or6k14, Mdh1, mmu-miR-328-5p, Spa17, Cryab, Rhbdd2, mmu-miR-3066-5p, Snora31, Plxna4os1, Samd14, Trim8, Lce3e, mmu-miR-32-3p, Mir758, Mir1966, Borcs6, mmu-miR-497-3p, Cdk16, mmu-miR-299a-5p, Nckap5l, Ckmt1, Tbc1d24, mmu-miR-380-5p, Smarca1, Fbrs,
mmu-miR-3080-5p, Or2y1f, Fbxl15, Nav2, mmu-miR-195a-5p, Mir328, mmu-miR-411-5p, mmu-miR-3074-5p, Kdm2b, Aida, Mir3964, Tent5d, Sp1, Tex38, Camta1, Grin1os, Msl3, Loxl3, Polr1c, Tmod3, Gm11190, Igfbp1, Tle4, Gabbr1, Rab5c,
Mir6349, Esrrg, Mir329, Mir299a, Mzb1, Csnk2b, mmu-miR-3066-3p, Neurl4, Scx, mmu-miR-324-3p, Tpt1, Pde2a, Gm16861, mmu-miR-491-3p, Lockd, mmu-miR-1966-5p, Nyap2, Fbxo11, Sp9, Mir323, Sall1, E2f3, 6230400D17Rik, Mir3110, mmu-miR-328-3p,
Lrrc36, Unc45a, Zcchc7, Mir1954, Otp, Atcayos, Rgma, Haus7, Tnip2, Wfdc3, Tmem174, Kcnd3os, Bend4, Ncam1, Foxa2, Sapcd1, mmu-miR-329-5p, Gng3, Sf3b2, Ltbp1, Camsap2, mmu-miR-3059-5p, Jade2, Aoc2, Ntf5,
Sec14l1, mmu-miR-206-3p, Zmynd12, Cacng7, Acadvl, Krt1, Nus1, Kti12, Nptx1, Th, Mir6372, mmu-miR-3089-3p, Gm15179, Zic3, Mir3966, Taz, Plekhd1, ORF61, mmu-miR-30c-1-3p, Amot, Rxrb, Mir6404, Susd4, Col1a2, Srek1ip1,
Ireb2, Ptprn, mmu-miR-872-5p, Cfl1, Apbb1, Mir3074-2, Map2k3, mmu-miR-206-5p, Lmntd2, Rras, mmu-miR-1966-3p, Elavl3, Ehmt2, Col15a1, Tmem256, Mir411, Tmem198, Ltbp3, Pcdhgb5, Peli2, A930024E05Rik, Trappc1, Gm10684, Vegfa, mmu-miR-195a-3p,
Enoph1, Taar1, mmu-miR-329-3p, Meis1, Hectd2, Hk2, Katnip, mmu-miR-30c-5p, Mir380, Prkg1, mmu-miR-411-3p, Cpeb2, Mir324
